Organism: Mus musculus
Source: Gene Ontology annotations
Aspect: biological process
Evidence codes: IBA biological aspect of ancestor; IDA direct assay; IEA electronic annotation; IGI genetic interaction; IMP mutant phenotype; ISO sequence orthology; ISS sequence or structural similarity

Genes annotated directly (22):
- Ddx3x (DEAD box helicase 3, X-linked): involved in, ISS; ISO
- Noc2l (NOC2 like nucleolar associated transcriptional repressor): involved in, ISO
- Hyou1 (hypoxia up-regulated 1): involved in, IEA
- Bcl2l10 (Bcl2-like 10): acts upstream of or within, IDA (negatively regulates intrinsic apoptotic signaling pathway) PMID:9878060
- Fignl1 (fidgetin-like 1): acts upstream of or within, IMP PMID:20886204
- Rtkn2 (rhotekin 2): involved in, ISO
- Hells (helicase, lymphoid specific): acts upstream of or within, IMP PMID:11325543
- Ppif (peptidylprolyl isomerase F (cyclophilin F)): involved in, ISS; IEA; ISO
- Stat3 (signal transducer and activator of transcription 3): involved in, IDA (negatively regulates intrinsic apoptotic signaling pathway) PMID:19911006
- Ivns1abp (influenza virus NS1A binding protein): acts upstream of or within, IMP (negatively regulates intrinsic apoptotic signaling pathway) PMID:15485691
- Hdac1 (histone deacetylase 1): acts upstream of or within, IGI with Hdac2 PMID:21093383 | involved in, IEA
- Opa1 (OPA1, mitochondrial dynamin like GTPase): involved in, IMP (has participant Parl) PMID:16839884
- Pink1 (PTEN induced putative kinase 1): involved in, ISS; IEA; ISO
- Akt1 (Akt serine/threonine kinase 1): involved in, IMP (negatively regulates intrinsic apoptotic signaling pathway) PMID:19911006
- Hdac2 (histone deacetylase 2): acts upstream of or within, IGI with Hdac1 PMID:21093383 | involved in, IEA
- Parl (presenilin associated, rhomboid-like): involved in, IMP (has participant Opa1) PMID:16839884
- G2e3 (G2/M-phase specific E3 ubiquitin ligase): acts upstream of or within, IMP PMID:18511420 | involved in, IBA
- Vdac2 (voltage-dependent anion channel 2): involved in, IMP (has input Bak1) PMID:12881569
- Mapk8ip1 (mitogen-activated protein kinase 8 interacting protein 1): acts upstream of or within, IDA PMID:10098834
- Src (src proto-oncogene, non-receptor tyrosine kinase): involved in, IBA; IEA; ISO
- Uri1 (URI1, prefoldin-like chaperone): involved in, ISS; IBA; IEA; ISO
- Nol3 (nucleolar protein 3 (apoptosis repressor with CARD domain)): involved in, IBA; ISO

Genes annotated directly: involved in, IEA; ISO (5):
- Bcl2 (B cell leukemia/lymphoma 2)
- Bcl2l1 (BCL2-like 1)
- Herpud1 (homocysteine-inducible, endoplasmic reticulum stress-inducible, ubiquitin-like domain member 1)
- Mmp9 (matrix metallopeptidase 9)
- Plaur (plasminogen activator, urokinase receptor)

Further genes annotated to more specific terms (84):
Triap1, Park7, Gata4, Cdkn2d, Ccar2, Muc1, Zfp385a, Bag5, Trap1, Bcl2l12, Cxcl12, Epo, Selenos, Sod2, Pik3cb, Ppef1, Mdm2, Bid, Usp47, Ikbkg, Fyn, Trim32, Atad5, Ddias, Kdm1a,
Tmbim6, Dnaja1, Cpe, Ctnnb1, Wfs1, Wnt1, Hsph1, Ptpn1, Il10, Rack1, Cd44, Kdm6a, Tpt1, Sirt1, Pdx1, Gpx1, Mapk7, Creb3l1, Rrm2b, Nme5, Ca3, Ybx3, Ackr3, Pycr1, Prkn,
Fgf2, Cep63, Eno1, Hspb1, Mdm4, Fbxo7, Rrn3, Ppia, Fzd1, Armc10, Syvn1, Ell3, Grina, Ptgs2, Bdkrb2, Atf4, Marchf7, Mif, Lrrk2, Hspa1a, Pttg1ip, Xbp1, Sh3glb1, Nono, Tmem161a,
Nfe2l2, Clu, Map2k1, Snai1, Txndc12, Creb3, Hif1a, Cd74, Snai2

GO term: negative regulation of intrinsic apoptotic signaling pathway
Any process that stops, prevents or reduces the frequency, rate or extent of intrinsic apoptotic signaling pathway.
Identifier: GO:2001243
Synonyms: negative regulation of intrinsic apoptotic pathway; negative regulation of intrinsic apoptotic signalling pathway; negative regulation of mitochondrial-mediated apoptotic pathway
Parent terms: is a negative regulation of intracellular signal transduction; is a negative regulation of apoptotic signaling pathway; is a regulation of intrinsic apoptotic signaling pathway
Regulates: negatively regulates intrinsic apoptotic signaling pathway
Child terms with annotated genes: negative regulation of oxidative stress-induced intrinsic apoptotic signaling pathway (31); negative regulation of intrinsic apoptotic signaling pathway in response to osmotic stress (4); negative regulation of intrinsic apoptotic signaling pathway in response to DNA damage (26); negative regulation of endoplasmic reticulum stress-induced intrinsic apoptotic signaling pathway (20); negative regulation of intrinsic apoptotic signaling pathway by p53 class mediator (23); negative regulation of hypoxia-induced intrinsic apoptotic signaling pathway (8); negative regulation of nitrosative stress-induced intrinsic apoptotic signaling pathway (2)
